Genomic Instability
Mus musculus, miEAA, miRWalk Diseases mature

microRNAs (10):
- mmu-miR-505-3p
- mmu-miR-134-5p
- mmu-miR-25-3p
- mmu-miR-28a-3p
- mmu-miR-29b-3p
- mmu-miR-468-3p
- mmu-miR-223-3p
- mmu-miR-29a-3p
- mmu-miR-505-5p
- mmu-miR-28a-5p
